# hypopituitarism

Organism: Homo sapiens
Source: Harmonizome dataset DISEASES Curated Gene-Disease Association Evidence Scores
Set type: disease
Association: gene-disease associations by integrating evidence from manual literature curation
Measurement: association by literature curation

Diminution or cessation of secretion of one or more hormones from the anterior pituitary gland (including LH; FOLLICLE STIMULATING HORMONE; SOMATOTROPIN; and CORTICOTROPIN). This may result from surgical or radiation ablation, non-secretory PITUITARY NEOPLASMS, metastatic tumors, infarction, PITUITARY APOPLEXY, infiltrative or granulomatous processes, and other conditions.. A condition of diminution or cessation of secretion of one or more hormones from the anterior pituitary gland. This may result from surgical or radiation ablation, non-secretory pituitary neoplasms, metastatic tumors, infarction, pituitary apoplexy, infiltrative or granulomatous processes, and other conditions. (Experimental Factor Ontology, EFO_0001380)

Genes (8):
LHX4, HESX1, GLI2, POU1F1, PROP1, LHX3, OTX2, SOX2
